Organism: Homo sapiens
Source: Harmonizome dataset COSMIC Cell Line Gene CNV Profiles
Set type: cell line
Association: gene-cell line associations by copy number variation of gene across cell lines
Measurement: copy number variation by microarray

High copy number (24):
AHCTF1, GAL, TESMIN, CPT1A, MRPL21, IGHMBP2, MRGPRD, MRGPRF, TPCN2, MIR548K, FADD, MYEOV, PPFIA1, ANO1, FGF3, CTTN, FGF4, FGF19, CCND1, LTO1, KIF26B, PPP6R3, SHANK2-AS1, SHANK2

Set: MDA-MB-415
disease: adenocarcinoma (mammary gland primary) (Cell Line Ontology, CLO_0007637)
